# DEXLANSOPRAZOLE

Organism: Homo sapiens
Source: Probes & Drugs

Targets (7):
- ATP4A (ATPase H+/K+ transporting subunit alpha): inhibitor; drug target
- ATP4B (ATPase H+/K+ transporting subunit beta): inhibitor; drug target
- DDAH1 (dimethylarginine dimethylaminohydrolase 1): inhibitor
- ENGASE (endo-beta-N-acetylglucosaminidase): cellular pActivity 4.6
- KMT2A (lysine methyltransferase 2A): cellular pActivity 5.24
- SARM1 (sterile alpha and TIR motif containing 1): cellular pActivity 5.47
- WDR5 (WD repeat domain 5): cellular pActivity 5.24
